GOMF_UBIQUITIN_LIKE_PROTEIN_BINDING
Mus musculus, MSigDB 2026.2.Mm, GO molecular function

ubiquitin-like protein binding

Exact source: GO:0032182

Members (115):
Adam17, Adrm1b, Amfr, Ascc2, Aup1, Birc2, Bub3, Casp8ap2, Cbx4, Cuedc1, Cuedc2, Cxcr4, Ddi2, Dhx16, Dnaaf10, Dnajb2, Eps15, Faap20, Faf1, Faf2, Fbxo7, Gga1, Gga2, Gga3, Habp4,
Hdac6, Herc2, Hgs, Hspb1, Ikbkg, Jarid2, Klf1, Map3k7, Marchf7, Mdm2, Mvb12a, N4bp1, Nbr1, Nedd4, Nod1, Nod2, Nploc4, Nsfl1c, Nup62, Optn, Otub1, Otub2, Pelp1, Pml, Prkn,
Rad18, Rad23a, Rad23b, Rae1, Rbck1, Rev1, Rnf111, Rnf168, Rnf185, Rnf19b, Rnf31, Rnf4, Rnf8, Rnft1, Sem1, Serbp1, Simc1, Sirt2, Smad3, Smarcad1, Sobp, Sprtn, Sqstm1, Stam, Stam2,
Tab2, Tab3, Tax1bp1, Tdg, Tnfaip3, Tollip, Tom1, Tom1l1, Tom1l2, Top2a, Trim32, Trp53inp2, Tsg101, Uba2, Ubap1, Ubap1l, Ube2l6, Ube2n, Ubr5, Ubxn1, Ubxn10, Ubxn11, Ubxn2a, Ubxn2b, Ubxn7,
Ubxn8, Uchl1, Uchl3, Uchl4, Uevld, Usp13, Usp16, Usp25, Usp5, Uspl1, Vps28, Vps36, Wdr48, Zcchc12, Zfand2b
